# Hermaphroditism

Organism: Homo sapiens
Source: Harmonizome dataset DISEASES Text-mining Gene-Disease Association Evidence Scores 2025
Set type: disease
Association: gene-disease associations from automated text-mining of biomedical literature
Measurement: association by text-mining

Genes (170):
DMRT1, FOXL2, SRY, FOXL3, DMRT2, AMHR2, AMH, PPM1F, ZFPM2, SOX9, FIGLA, RNF225, WNT4, SOX8, DMRTA1, RSPO1, KAT6B, NR0B1, NR5A1, DMRT3, SOX3, SPATA4, DMRTA2, SPATA17, TSSK4,
CYP19A1, FAM53B, CBLN4, SRD5A2, ZGLP1, SOX30, CYP17A1, DTNBP1, RNF223, GDF9, RSPO4, CYP11A1, REC8, SPAG8, HSD17B1, BMP15, HSD3B1, MSH4, FOXR1, PIWIL1, LHCGR, KLHL4, WT1, TEX26, PIWIL4,
CYP11B1, FEM1C, SPAG17, NOBOX, CFAP157, HSD17B3, CYP26B1, HSD11B2, CYP21A2, KLHL10, FSHR, MKRN2OS, CGB5, DAZL, TSSK6, MPEG1, GATA4, FST, AR, BTF3L4, NANOS3, SPO11, GNRH1, FAU, TPBGL,
RSPO2, CYB5D2, GCNT1, FEM1A, TDRP, ZP3, BMP6, ESR1, LHX9, RASSF9, MALRD1, MARF1, DDX4, LINS1, ANAPC13, TBX1, DDX50, CYP11B2, RNF183, GNRHR, SYCP3, NANOS2, ZFAND4, HSD17B12, KISS1,
FGF9, IFT81, TENT2, GNRH2, SEMG2, RSPO3, SPEF1, HSD17B2, EEF1A1, FBXO39, STRA8, CYP1A1, TSSK1B, CTNNB1, LHX8, SPATA6, SGF29, POMC, CCDC174, FSHB, ZNF207, ENDOD1, NENF, MYB, DHH,
LGR4, CBX2, RSPH10B, TEX2, DRC10, THAP9, RERGL, ZP4, CYP1B1, SPEF2, RPAP3, SOX6, INSRR, STAR, CYP51A1, SRD5A3, MTERF1, EMX2, PAQR8, DNAJB13, POR, NR5A2, EEF1A2, CUL2, HNF1A,
ZNRF3, TEX11, SHOX, POP7, ETF1, LHB, ETV2, BMP8B, HFM1, TDRD1, SPAG1, DHRS11, ARMH1, SRGAP2C, GTSF1, BPIFC, TCF21, FBXO36, IYD, DAZ1
